# Rbpj (recombination signal binding protein for immunoglobulin kappa J region)

Organism: Mus musculus
Source: UniBind robust binding sites
Method: ChIP-seq peaks with a well-placed motif match, within 1000 bases of a transcription start site; from most of the collection's experiments

Genes with a site, most supported first (671):
ENSMUSG00000097742, Gk5, Cnot10, Gm31812, Tfam, Snora21, Rpl23, Spry4, ENSMUSG00000118257, Pon2, Uqcrc2, Gm45112, Cr1l, Hey2, Mterf2, Baz2a, Lgmn, Poc5, Rictor, Hes1, Tmx3, Chd1l, Gm43075, AW011738, Rbpj,
Atp5me, ENSMUSG00000118523, Ddx55, Mkln1, Mkln1os, Atxn1l, Sidt2, Gpkow, Hspd1, Hspe1, Maip1, Tyw5, Hdac4, Gm5532, Cdc42bpa, Timm13, Btg1, Ppm1h, Mir8104, ENSMUSG00000085665, Tefm, Heatr6, Rara, Ifi35, Prr29,
Crppa, ENSMUSG00000091007, Gm16084, H4c1, ENSMUSG00000100071, Tpmt, Kdm1b, Acot12, 4833422C13Rik, Fermt2, Ipo4, Tm9sf1, Gm49747, Gm49014, Xrcc6, Gm26569, 4632428C04Rik, Rnf168, Zbtb11, Tiam1, Daxx, BC051226, Rgl2, Ddx39b, Gm41600,
Ehd3, Sac3d1, Gm13385, Orc4, Mbd5, Zc3h15, Gm10800, Polr3f, Dzank1, Dhx35, Zfp334, Tpd52l2, Rpl22l1, ENSMUSG00000103827, Dram2, Cept1, Gm9361, Scp2, Kti12, Fgr, Kdr, Grsf1, Cox18, Bmp2k, Gm9484,
Cux2, Gm15409, ENSMUSG00000108207, Brpf1, Gm43935, Art2b, Pnpla2, Naxd, 2610005L07Rik, Lrp2bp, Ankrd37, Naf1, Elmod2, Dand5, Ist1, Gm11168, Gm10720, Gm10719, Gm10717, Snx14, Dzip1l, Rpl39, Mid2, ENSMUSG00000097797, Gm28095,
Ptp4a1, Zap70, Rnf149, Stk17b, Aox1, ENSMUSG00000102549, Bard1, Gm36999, Gm28942, Gigyf2, Hjurp, Capn10, Gin1, Ppip5k2, Srgap2, Fam72a, Slc41a1, Slc45a3, Elk4, Lax1, Xpr1, Tor1aip1, Tor1aip2, Cenpl, Dars2,
Dnm3, Uck2, ENSMUSG00000102909, Hsd17b7, 3110045C21Rik, Atf6, ENSMUSG00000053925, Ndufs2, Tagln2, Taf1a, ENSMUSG00000104022, Nek2, Gm38037, ENSMUSG00000100872, A330023F24Rik, Gm16897, Aig1, Gm37299, Gm48189, Hbs1l, Tbpl1, LOC139637970, Rps12, Gm23130, Echdc1,
ENSMUSG00000110830, Mical1, Cep57l1, Sesn1, Prf1, Supv3l1, 4930507D05Rik, Pcnt, Agpat3, Gm47992, Bsg, Gm25794, Tcf3, Mob3a, Izumo4, Eef2, Nopchap1, Hsp90b1, Ttc41, ENSMUSG00000092686, Ikbip, Apaf1, Nedd1, Gm48884, Rab3ip,
ENSMUSG00000112627, Cdk4, Myl6b, Ormdl2, Sarnp, Tespa1, Eif4enif1, Patz1, Fignl1, Slc1a4, Papolg, ENSMUSG00000084769, Nsg2, Trim41, Sqstm1, Mir7671, Tnip1, Llgl1, Ubb, ENSMUSG00000087120, Snord49b, Snord49a, 2410006H16Rik, Zkscan6, Kctd11,
Mir6924, Cluh, Tsr1, Sgsm2, Rpl23a, ENSMUSG00000065676, Ift20, Tnfaip1, Nf1, ENSMUSG00000083161, Slfnlnc, Ap2b1, Ggnbp2, ENSMUSG00000095969, ENSMUSG00000096205, Srsf1, Gm11508, Tom1l1, Plekhh3, ENSMUSG00000064702, Atxn7l3, Bptf, Nol11, Nherf1, Ush1g,
Otop2, Mrpl58, Slc16a5, ENSMUSG00000085651, ENSMUSG00000085434, Rptor, ENSMUSG00000113669, Eapp, ENSMUSG00000096349, Timm9, 2700049A03Rik, Pcnx4, Med6, Btbd7, Ccdc85c, Degs2, Ankrd9, Coa8, Bag5, Cdca4, H2bc12, H2ac12, ENSMUSG00000104608, H4c4, H4c3,
ENSMUSG00000085603, E2f3, Tubb2b, Cenpp, Nol8, Naa35, Tent4a, Gm48349, Tnpo1, Tmem267, 3110070M22Rik, Kat6b, Anxa8, Atg14, ENSMUSG00000115571, Tmem260, Parp2, Rpph1, Traj37, Traj36, Lrp10, ENSMUSG00000115767, Gjb2, Kif13b, Kbtbd7,
Scel, Ipo5, Ghr, Rai14, 4930556M19Rik, Klf10, Azin1, Gm49077, Gm49097, Dcstamp, Oxr1, Eny2, Nudcd1, Tmem65, Nrbp2, H1f0, Gm49544, Pmm1, Snu13, Pheta2, n-R5s41, Smdt1, Siral2, Celsr1, Arid2,
Hdac7, Rnd1, ENSMUSG00000090500, Atp5mc2, Mir688, Hapstr1, ENSMUSG00000076258, Gspt1, Mir1945, Spidr, Gm49607, Tra2b, Eif4a2, Gm32679, Atp13a3, Tnk2, Lmln, Parp9, Dtx3l, Atg3, Slc35a5, Plcxd2, Tmem50b, Prdm15, ENSMUSG00000116644,
Pde10a, Rps2, Snora64, Snora78, ENSMUSG00000090101, Rpl10a, Gm49889, Atat1, H2-T22, Gm6034, H2-T10, ENSMUSG00000092277, Gm20447, Ubd, Cd2ap, Tjap1, Zfp318, Ubr2, Ccnd3, Satb1, Zfp959, Vapa, Lclat1, Eif2ak2, Sos1,
Zfp438, Trappc8, Epb41l4aos, Gm23639, Matr3, Csnk1a1, Napg, Sec11c, Cxxc1, Acaa2, ENSMUSG00000088689, Gm23119, Ppp6r3, Sart1, ENSMUSG00000117959, Tigd3, Polr2g, Eef1g, Prpf19, Zfp91, Lpxn, Gm44505, D030056L22Rik, Klf9, Pum3,
Brd10, Gm50373, Ranbp6, Rpp30, Hells, Armh3, 4930505N22Rik, Nfkb2, 4833438C02Rik, ENSMUSG00000097636, Casp7, Grk5, Acbd5, Wdr5, Nup188, Dolk, Swi5, Niban2, Gm13523, Hspa5, Ggta1, Gm35202, Olfml2a, Arl6ip6, Prpf40a,
Marchf7, Hat1, Nckap1, Slc43a3, Gm20734, Cd82, Ttc17, 2810002D19Rik, Gm10801, Iftap, Rag1, Fibin, Itpka, Tmem87a, Ganc, Cep152, Morrbid, Slc20a1, Gm56350, Tmx4, Psmf1, Gm14221, Ube2v1, Pmepa1, Pmepa1os,
Gm17180, Osbpl2, Hey1, Fgf2, Naa15, 1700007F19Rik, ENSMUSG00000104586, Smc4, Mnd1, Rps3a1, Gm37933, Slc50a1, Gm15417, Bola1, ENSMUSG00000087610, Cd160, Notch2, Rsbn1, Lrig2, ENSMUSG00000105659, Chil5, Snora24, ENSMUSG00000104960, Pla2g12a, ENSMUSG00000106095,
Ube2d3, 4930539J05Rik, Sh3glb1, Fubp1, Dnajb4, Pigk, Lrrc7, Nbn, Smim8, Polr1e, Nipsnap3b, Prpf4, Cdc26, Psip1, Oma1, Btf3l4, Rlf, Heyl, Psmb2, Zmym4, Phc2, Ak2, Rcc1, Arid1a, Pafah2,
Cenps, Pik3cd, Camta1, Pex1, Rbm48, Steap4, ENSMUSG00000105068, Prkag2, Gm43459, Poln, Haus3, Gm43458, Gm42982, Gm42646, Txk, Ociad1, Utp3, G3bp2, Nup54, Gfi1, ENSMUSG00000090030, Rnf34, Zcchc8, Mphosph9, Mtrfr,
Ubc, Gm10382, Tyw1, Get4, Pomp, Gm42558, Samd9l, Ing3, Fam3c, Ndufa5, Asb15, Slc35b4, Luc7l2, Agk, ENSMUSG00000076477, Tpk1, Fkbp14, Fkbp9, Il12rb2, Gm44174, Cd8a, Rmnd5a, Tgoln1, Crbn, ENSMUSG00000100219,
Thumpd3, Gm43868, Il17rc, Kdm5a, Hdhd5, Gm15856, Grcc10, Rnu7, Etv6, Gpr19, 2810454H06Rik, Aebp2, Etfrf1, Dnai7, ENSMUSG00000087277, Gm44428, Pthlh, Sinhcaf, Ttyh1, Leng8, D030047H15Rik, Gm19093, 1810019N24Rik, Opa3, Gm16174,
Zfp607a, Zfp974, Zfp850, Plekhg2, Actn4, Map4k1, Eif3k, Pdcd5, Vrk3, Zfp473, Rpl13a, Saal1, ENSMUSG00000109021, Unc45a, Mex3b, ENSMUSG00000109383, ENSMUSG00000055446, Rhog, Eif3f, Psma1, Xylt1, Polr3e, ENSMUSG00000053081, Usp31, Mylpf,
Tbc1d10b, ENSMUSG00000000486, Dctpp1, Itgal, Fbxl19, Fus, ENSMUSG00000109137, Timm44, Rasa3, BB014433, Fat1, ENSMUSG00000110409, Spcs3, Rpl18a, Nr2f6, Eps15l1, Gm45779, Gm45778, Chd9, Irx3, ENSMUSG00000046413, Cfap20, Terb1, Matcap1, ENSMUSG00000110611,
Ddx19b, Trappc2l, Galns, Fsaf1, Gnpat, Irf2bp2, Gm26397, Tomm20, Gm10722, Gm17535, Gm10715, Mir101c, Alkbh8, S1pr2, Ilf3, Zfp810, Gm27163, Hspa8, Gm47175, Man2c1, Man2c1os, Nptn, Oaz2, Adam10, Plscr1,
Aste1, Nek11, Ifrd2, Gm16343, Wdr13, Ddx3x, Steep1, Tmem185a, Hcfc1, Tab3, Zfx, Ftx, Magt1, Pgk1, Rpl36a, Tbc1d8b, Maged2, Gnl3l, Kdm5c, Bclaf3, Gm15239
